Organism: Caenorhabditis elegans
Source: WormEnrichr library GO Biological Process 2018
Set type: genes annotated to a Gene Ontology biological process

Genes (19):
vps-34, tom-1, sac-2, rab-5, sep-1, rab-8, unc-41, lgl-1, cup-5, sdpn-1, cup-4, rab-21, rab-10, rab-3, gos-28, syx-4, sel-5, sng-1, rfgp-1

Set: regulation of vesicle-mediated transport (GO:0060627)
